Compound: IMC-GP100
Species: Homo sapiens
Database: DGIdb

Targets (4):
- CD3D (CD3 delta subunit of T-cell receptor complex): modulator; ChEMBL
- CD3E (CD3 epsilon subunit of T-cell receptor complex): modulator; ChEMBL
- CD3G (CD3 gamma subunit of T-cell receptor complex): modulator; ChEMBL
- PMEL (premelanosome protein): modulator; ChEMBL
